Structure: cell body rind region
Species: Drosophila melanogaster
Database: Alliance of Genome Resources curated wild-type expression
Description: A subdivision of the cell body rind of the central nervous system. It includes the neuronal cell bodies.
Identifier: FBbt:00100200
Synonyms: cell body layer; cortex region
Parent terms: is a multi-cell-component structure; part of cell body rind of the central nervous system
Child terms with annotated genes: cell body rind of adult lobula plate (3); pars intercerebralis (135); cell body rind of adult mushroom body calyx (1); cell body rind of adult subesophageal zone (1); cell body rind of adult protocerebrum (121); cell body rind of larval protocerebrum (10); adult lateral brain cell body rind (5); cell body rind of adult medulla (18); cell body rind of adult lamina (10); cell body rind of adult gnathal ganglion (1); cell body rind of adult antennal lobe (3); cell body rind of adult deutocerebrum (3); pars lateralis (4); cell body rind of adult optic lobe (29); adult posterior brain cell body rind (1); cell body rind along midline of adult brain (92); cell body rind of larval ventral nerve cord (23); cell body rind of larval brain (10)

Genes expressed here (1):
- Gug (Grunge): (adult stage, immunohistochemistry) PMID:24495972

Further genes annotated to more specific terms (185):
5-HT1A, Aldh-III, Alp4, amon, anox, ap, apt, Arc1, AstA, AstA-R2, AstC-R1, AstC-R2, Atg16, B4, bero, bi, bib, bnb, bsh, btd, Bx, cas, CG11902, CG1544, CG1648,
CG1663, CG2656, CG30015, CG30116, CG31075, CG4213, CG42342, CG4476, CG44774, CG4887, CG7744, ChAT, cnc, comm2, cry, Crz, ct, CycA, Cyp6a17, dati, Delta, Dh31, Dh31-R, Dh44, Dh44-R1,
Dh44-R2, dimm, DIP-gamma, Dll, dmrt99B, dome, Dop1R1, dpr11, Dr, Dsor1, dsx, dysc, e, E(spl)m7-HLH, E(spl)m8-HLH, E(spl)mdelta-HLH, E(spl)mgamma-HLH, Eaat1, eEF1alpha1, elav, Ent2, ey, Faa, fabp, Fas2,
fd102C, FMRFa, for, fru, Fs, ftz, GABA-B-R2, Gad1, gb, gcm, gem, Gli, Gp150, grsm, HisCl1, HLH4C, Hmgcr, Hsp27, hts, if, Ilp1, Ilp2, Ilp3, Ilp5, inc,
Inx2, Jhbp1, Kdm2, Kdm5, kis, Ktl, L, l(2)Mai179, Lerp, Lgr3, Lgr4, lilli, Lkr, loco, Mip, moody, msk, nAChRbeta1, Nadk2, Nagk, natalisin, naz, Ncc69, nebu, nemy,
Nep4, Nf1, NimB2, NimC4, NKCC, nrv1, nrv2, Ntan1, Oct-TyrR, Octbeta1R, Octbeta2R, Optix, ort, pain, Pdcd4, Pdfr, pdm3, per, Pi3K68D, PICK1, pnt, PolD1, qsm, Rdl, repo,
RhoGAP18B, RnrL, S, sax, shot, SIFa, Sirup, sli, Slob, sNPF, sNPF-R, spin, stan, Sulf1, sws, Sytbeta, Tab2, Targ2, Task6, Task7, Tdc2, TfAP-2, Thor, timeout, TkR99D,
tll, trbl, Tudor-SN, uzip, Vdup1, VGlut, Vsx1, Vsx2, wech, zyd
